Organism: Homo sapiens
Source: GeneSigDB
Tissue: Lung not cancer
Study organism: Human
Platform: affy_HuGeneFL
Source paper: PMID 15284076, TableE11

Genes (139):
- AARS1 (alanyl-tRNA synthetase 1)
- ACP2 (acid phosphatase 2, lysosomal)
- ACVRL1 (activin A receptor like type 1)
- ACY1 (aminoacylase 1)
- AGTR1 (angiotensin II receptor type 1)
- ALCAM (activated leukocyte cell adhesion molecule)
- ALDH4A1 (aldehyde dehydrogenase 4 family member A1)
- ALDH5A1 (aldehyde dehydrogenase 5 family member A1)
- ANP32A (acidic nuclear phosphoprotein 32 family member A)
- AOX1 (aldehyde oxidase 1)
- ARPC1B (actin related protein 2/3 complex subunit 1B)
- ARPC2 (actin related protein 2/3 complex subunit 2)
- ARSD (arylsulfatase D)
- ATP5F1A (ATP synthase F1 subunit alpha)
- ATP5F1D (ATP synthase F1 subunit delta)
- ATP5PF (ATP synthase peripheral stalk subunit F6)
- BAD (BCL2 associated agonist of cell death)
- BECN1 (beclin 1)
- BRPF1 (bromodomain and PHD finger containing 1)
- CANX (calnexin)
- CDK4 (cyclin dependent kinase 4)
- CLTC (clathrin heavy chain)
- COPS5 (COP9 signalosome subunit 5)
- COX5A (cytochrome c oxidase subunit 5A)
- COX6C (cytochrome c oxidase subunit 6C)
- COX8A (cytochrome c oxidase subunit 8A)
- COXFA4 (cytochrome c oxidase associated subunit FA4)
- DBI (diazepam binding inhibitor, acyl-CoA binding protein)
- DHODH (dihydroorotate dehydrogenase (quinone))
- DLD (dihydrolipoamide dehydrogenase)
- DSTN (destrin, actin depolymerizing factor)
- EBNA1BP2 (EBNA1 binding protein 2)
- EFNB1 (ephrin B1)
- EIF2S2 (eukaryotic translation initiation factor 2 subunit beta)
- ETFA (electron transfer flavoprotein subunit alpha)
- EXOSC9 (exosome component 9)
- FH (fumarate hydratase)
- FHL1 (four and a half LIM domains 1)
- FKBP1A (FKBP prolyl isomerase 1A)
- FKBP2 (FKBP prolyl isomerase 2)
- GARS1 (glycyl-tRNA synthetase 1)
- GCDH (glutaryl-CoA dehydrogenase)
- GOT2 (glutamic-oxaloacetic transaminase 2)
- GYPC (glycophorin C (Gerbich blood group))
- GYS1 (glycogen synthase 1)
- H2AZ1 (H2A.Z variant histone 1)
- HCAR3 (hydroxycarboxylic acid receptor 3)
- HK1 (hexokinase 1)
- HLA-DMA (major histocompatibility complex, class II, DM alpha)
- HNRNPH1 (heterogeneous nuclear ribonucleoprotein H1)
- IFNGR1 (interferon gamma receptor 1)
- IL2RG (interleukin 2 receptor subunit gamma)
- IMPDH2 (inosine monophosphate dehydrogenase 2)
- IP6K1 (inositol hexakisphosphate kinase 1)
- IQGAP1 (IQ motif containing GTPase activating protein 1)
- IRAK1 (interleukin 1 receptor associated kinase 1)
- ITPK1 (inositol-tetrakisphosphate 1-kinase)
- KHDRBS1 (KH RNA binding domain containing, signal transduction associated 1)
- LAMA2 (laminin subunit alpha 2)
- LBR (lamin B receptor)
- LDHB (lactate dehydrogenase B)
- LGALS2 (galectin 2)
- LGALS9 (galectin 9)
- LRPPRC (leucine rich pentatricopeptide repeat containing)
- MAP3K3 (mitogen-activated protein kinase kinase kinase 3)
- MAP4 (microtubule associated protein 4)
- MARK3 (microtubule affinity regulating kinase 3)
- MDH1 (malate dehydrogenase 1)
- MYLK (myosin light chain kinase)
- MYO1C (myosin IC)
- NAB1 (NGFI-A binding protein 1)
- NCKAP1L (NCK associated protein 1 like)
- NDUFV2 (NADH:ubiquinone oxidoreductase core subunit V2)
- NEDD8 (NEDD8 ubiquitin like modifier)
- NFIB (nuclear factor I B)
- NUCB1 (nucleobindin 1)
- NUP88 (nucleoporin 88)
- P2RY1 (purinergic receptor P2Y1)
- PDAP1 (PDGFA associated protein 1)
- PDHA1 (pyruvate dehydrogenase E1 subunit alpha 1)
- PEPD (peptidase D)
- PGC (progastricsin)
- PLCB2 (phospholipase C beta 2)
- PMP22 (peripheral myelin protein 22)
- POLB (DNA polymerase beta)
- POLD2 (DNA polymerase delta 2, accessory subunit)
- PON2 (paraoxonase 2)
- PRDX3 (peroxiredoxin 3)
- PSMA1 (proteasome 20S subunit alpha 1)
- PSMB7 (proteasome 20S subunit beta 7)
- PSMC1 (proteasome 26S subunit, ATPase 1)
- PSMC3 (proteasome 26S subunit, ATPase 3)
- PSMD1 (proteasome 26S subunit, non-ATPase 1)
- PSMD4 (proteasome 26S subunit ubiquitin receptor, non-ATPase 4)
- PTDSS1 (phosphatidylserine synthase 1)
- PTPRJ (protein tyrosine phosphatase receptor type J)
- PWP1 (PWP1 homolog, endonuclein)
- PWP2 (PWP2 small subunit processome component)
- QSOX1 (quiescin sulfhydryl oxidase 1)
- RAB3GAP1 (RAB3 GTPase activating protein catalytic subunit 1)
- RAB8A (RAB8A, member RAS oncogene family)
- RABGGTB (Rab geranylgeranyltransferase subunit beta)
- RAC1 (Rac family small GTPase 1)
- RB1 (RB transcriptional corepressor 1)
- REEP5 (receptor accessory protein 5)
- RO60 (Ro60, Y RNA binding protein)
- RP11-473I1.1
- RP11-490H24.5
- RPS24 (ribosomal protein S24)
- SARS1 (seryl-tRNA synthetase 1)
- SDHC (succinate dehydrogenase complex subunit C)
- SEPHS2 (selenophosphate synthetase 2)
- SET (SET nuclear proto-oncogene)
- SF3B3 (splicing factor 3b subunit 3)
- SLC25A10 (solute carrier family 25 member 10)
- SLC25A6 (solute carrier family 25 member 6)
- SLCO2A1 (solute carrier organic anion transporter family member 2A1)
- SMARCD2 (SWI/SNF related BAF chromatin remodeling complex subunit D2)
- SMS (spermine synthase)
- SNORD58C (small nucleolar RNA, C/D box 58C)
- SNRPB2 (small nuclear ribonucleoprotein polypeptide B2)
- SPARC (secreted protein acidic and cysteine rich)
- SPARCL1 (SPARC like 1)
- SRP9 (signal recognition particle 9)
- SSBP1 (single stranded DNA binding protein 1)
- SSRP1 (structure specific recognition protein 1)
- STAB1 (stabilin 1)
- SUMO1 (small ubiquitin like modifier 1)
- TCF4 (transcription factor 4)
- TCOF1 (treacle ribosome biogenesis factor 1)
- THRA (thyroid hormone receptor alpha)
- TM9SF4 (transmembrane 9 superfamily member 4)
- TMEM97 (transmembrane protein 97)
- TOMM20 (translocase of outer mitochondrial membrane 20)
- TUSC3 (tumor suppressor candidate 3)
- UMPS (uridine monophosphate synthetase)
- USP13 (ubiquitin specific peptidase 13)
- VBP1 (VHL binding protein 1)
- VDR (vitamin D receptor)

Signature: Lung_not_cancer_Golpon04_150genes_NMLvsADLvsEML
Table E1: Differences in expression between NML  ADL  and EML
